microRNA set: PPAR signaling pathway
Species: Mus musculus
Database: miEAA, miRPathDB WikiPathways mature

microRNAs (5):
mmu-miR-7001-3p, mmu-miR-501-5p, mmu-miR-467b-5p, mmu-miR-29a-3p, mmu-miR-27a-5p
